# MCM8

Organism: Homo sapiens
Source: miEAA, miRTarBase mature

microRNAs (76):
hsa-miR-122-5p, hsa-miR-1225-3p, hsa-miR-1233-3p, hsa-miR-1247-3p, hsa-miR-1267, hsa-miR-1285-5p, hsa-miR-1297, hsa-miR-1304-3p, hsa-miR-143-5p, hsa-miR-144-3p, hsa-miR-148b-5p, hsa-miR-155-5p, hsa-miR-16-1-3p, hsa-miR-193b-3p, hsa-miR-1976, hsa-miR-20a-3p, hsa-miR-216a-5p, hsa-miR-26a-5p, hsa-miR-26b-5p, hsa-miR-3120-5p, hsa-miR-3135b, hsa-miR-3136-5p, hsa-miR-3606-3p, hsa-miR-3652, hsa-miR-3658,
hsa-miR-3664-5p, hsa-miR-367-5p, hsa-miR-3677-5p, hsa-miR-374a-5p, hsa-miR-4266, hsa-miR-4277, hsa-miR-4279, hsa-miR-4423-5p, hsa-miR-4430, hsa-miR-4439, hsa-miR-4460, hsa-miR-4465, hsa-miR-4639-3p, hsa-miR-4683, hsa-miR-4695-5p, hsa-miR-4711-3p, hsa-miR-4722-3p, hsa-miR-4727-3p, hsa-miR-4762-5p, hsa-miR-4768-3p, hsa-miR-4779, hsa-miR-504-3p, hsa-miR-513a-3p, hsa-miR-513c-3p, hsa-miR-544a,
hsa-miR-5680, hsa-miR-5698, hsa-miR-574-5p, hsa-miR-584-3p, hsa-miR-6499-3p, hsa-miR-6501-5p, hsa-miR-6513-3p, hsa-miR-665, hsa-miR-6727-3p, hsa-miR-6747-3p, hsa-miR-6791-3p, hsa-miR-6794-3p, hsa-miR-6807-5p, hsa-miR-6829-3p, hsa-miR-6840-3p, hsa-miR-6867-5p, hsa-miR-6874-3p, hsa-miR-6888-3p, hsa-miR-6888-5p, hsa-miR-6894-5p, hsa-miR-744-3p, hsa-miR-7856-5p, hsa-miR-8062, hsa-miR-892a, hsa-miR-943,
hsa-miR-99a-5p
